# cholangitis

Organism: Mus musculus
Source: Alliance of Genome Resources disease annotations
Evidence codes: IEA electronic annotation

A bile duct disease that is an inflammation of the bile duct.

Associated genes (4):
- Ccl2 (C-C motif chemokine ligand 2): marker via orthology, IEA based on Ccl2 (Rno)
- Nras (Nras proto-oncogene, GTPase): marker via orthology, IEA based on NRAS (Hsa)
- Cxcl2 (C-X-C motif chemokine ligand 2): marker via orthology, IEA based on Cxcl2 (Rno)
- Vdr (vitamin D (1,25-dihydroxyvitamin D3) receptor): marker via orthology, IEA based on VDR (Hsa)

Further genes annotated to more specific terms (11):
Abcb4, Cftr, Dcdc2a, Dnase1, Gnrhr, H2-Ab1, Krt18, Mir155, Mir200b, Tnf, Vegfa

Identifier: DOID:9446
Synonyms: cholangitides
Parent terms: is a bile duct disease
Child terms with annotated genes: sclerosing cholangitis (12)
